Organism: Xenopus laevis
Source: Gene Ontology annotations
Aspect: molecular function
Evidence codes: IEA electronic annotation; NAS non-traceable author statement

Genes annotated directly (1):
- nat8.6.S: enables, NAS PMID:11397015; IEA

Genes annotated directly: enables, IEA (16):
- nat10.L
- nat8l.S
- nat9.L
- nat8.S
- naa10.L (N(alpha)-acetyltransferase 10, NatA catalytic subunit L homeolog)
- nat8.2.L
- nat8l.L
- nat9.S
- aanat.S
- nat8.5.L
- nat14.L
- aanat.L
- nat8.7.S
- naa10.S (N(alpha)-acetyltransferase 10, NatA catalytic subunit S homeolog)
- nat8.3.L
- nat14.S

Further genes annotated to more specific terms (37):
meaf6.S, mcm3ap.L, crebbp.S, ncoa3.S, kat2b.S, kat7.L, gtf2b.L, ep300.S, kat6a.S, sat1.L, sat2.L, hat1.S, taf1.L, naa50.S, naa20.S, XB22062350.L, naa40.L, naa40.S, atat1.L, naa30.S, naa60.L, kat5.L, ep300.L, gnpnat1.L, ing3.L,
ncoa1.S, gtf3c4.L, kat2a.S, naa60.S, naa30.L, naa50.L, atat1.S, crebbp.L, gtf2b.S, sat1.S, hat1.L, ncoa1.L

GO term: N-acetyltransferase activity
Catalysis of the transfer of an acetyl group to a nitrogen atom on the acceptor molecule.
Identifier: GO:0008080
Parent terms: is a acetyltransferase activity
Child terms with annotated genes: aralkylamine N-acetyltransferase activity (2); arylamine N-acetyltransferase activity (1); diamine N-acetyltransferase activity (3); glucosamine 6-phosphate N-acetyltransferase activity (1); protein N-acetyltransferase activity (35)
